Disease: Klebsiella Infections
Species: Rattus norvegicus
Database: Rat Genome Database disease ontology annotations
Description: Infections with bacteria of the genus KLEBSIELLA.
Identifier: DOID:9003828
Synonyms: Klebsiella Infection
Parent terms: is a Enterobacteriaceae Infections
Child terms with annotated genes: rhinoscleroma (2); Klebsiella pneumonia (9)
Evidence codes: IDA direct assay; ISO sequence orthology

Genes annotated directly (3):
- Apoe (apolipoprotein E): severity, ISO PMID:10998083
- Il6 (interleukin 6): treatment, IDA PMID:8432613
- Tlr9 (toll-like receptor 9): ISO PMID:17785831

Further genes annotated to more specific terms (11):
- Chit1 (chitinase 1)
- Cxcl15 (C-X-C motif chemokine ligand 15)
- Ifngr1 (interferon gamma receptor 1)
- Ifngr2 (interferon gamma receptor 2)
- Il23a (interleukin 23 subunit alpha)
- Irak3 (interleukin-1 receptor-associated kinase 3)
- Lcn2 (lipocalin 2)
- Plac8 (placenta associated 8)
- RT1-Ba (RT1 class II, locus Ba)
- RT1-Bb (RT1 class II, locus Bb)
- Trem1 (triggering receptor expressed on myeloid cells 1)
